# GTF3A (general transcription factor IIIA)

Organism: Homo sapiens
Source: ChEA3 tissue library, prostate
Content: genes co-expressed with the factor in samples of this tissue

Co-expressed genes (300):
COPS3, FAM81A, TOMM22, UQCRFS1, POMP, RFC3, PAGE1, RPL22L1, C1QBP, DDT, MRPL3, NDUFAB1, POLR1D, MTMR6, DUSP9, IL17D, ISOC2, MESP2, TAFA4, PIGW, MRPL57, DLAT, MAGEA1, SKA3, NDUFB10,
RCC1, TMEM106C, CBX3, ARHGEF26, EIF3M, AP1S1, ATP5F1C, HTR3A, MTCH2, HBQ1, SLC39A8, PBK, TMEM97, GINS1, CKS2, RMI1, EIF2A, MRPL58, PRPS1, TUBA3E, TMX2, MCTS1, ZNF511, PARPBP, COA4,
UTP18, MRS2, EIF3K, MIEF1, DBF4, TIMM10, BLMH, LYSMD2, SLIRP, KLK15, PDSS1, PDXP, HMGB1, PRDX4, RUVBL1, TXNL4A, POLE3, ALDH1B1, MRPL50, NUP58, PPIL1, RP4-604G5.3, DLD, DSCC1, SDHD,
MRPL15, HSPH1, TIMMDC1, MRPL40, SLC43A1, MRPL45, ZNF232, MRPL47, MRPS33, MPC2, MICU2, MLX, HNRNPF, NDUFS3, AIMP2, CMBL, SPG21, WNT8B, COX5A, SSBP1, SDHAF3, MCAT, EPOP, CNOT7, DLL3,
ISCA1, NOL11, SFXN1, TTLL12, F12, AIF1L, SLC25A15, ATP5PB, NME1, MTIF3, SLC25A5, ORC5, DCUN1D5, PRELID1, FUOM, ALKBH2, WNT10B, TIMM9, OIP5, SNRPC, AFG3L2, LSM4, MRPL17, UQCRC2, MRPL51,
ZAR1L, UMPS, SMG8, NEIL2, RPL27, MRPS16, SMKR1, ZP3, PRELID3B, TAF9, NCBP2AS2, MRPS35, EIF4A1, AADAT, CCDC177, ERVMER34-1, EIF3D, GNPNAT1, CCNB1, MARS2, NT5C3B, SNRPD3, ANTKMT, GRIN2C, ELAVL1,
JPT1, SLC25A11, COPRS, MRPL37, CACYBP, MDH2, YARS2, ASNSD1, CHCHD10, CIAO2A, GCAT, CDK1, MRM3, FOXRED2, TAF5, GGCT, PSMC2, NUP88, SAP18, SMIM45, RNASEH2A, XPOT, HMMR, MRPL21, TIMM21,
PNMA3, MRPS12, SYCE2, CSAG1, AHSA1, FZD9, PODXL2, ZDHHC20, SLC25A10, ABCB6, MBLAC2, MAGEA12, B3GLCT, C1DP1, GPN3, MAGEA6, SLC25A13, HMBS, PTGES3, TOMM5, RNF6, HLTF, LSM2, PIERCE1, ZIC5,
ARMC1, ST6GALNAC1, PPA1, TEX30, SACK1D, HSPA8, LYSET, TSFM, RPA1, LRRC58, ALDH18A1, CENPQ, TIMM8A, YWHAG, RP11-61N20.3, POP4, HAUS6, PTGFR, PRKACB, ATP5MK, SNU13, NPM3, ETV2, GCSHP5, NXF2B,
FARSB, MAK16, H2AZ1, PES1, ANAPC13, SCML2, EIF3J, KNSTRN, ICAM3, RPL21, FKBP3, LRFN2, CCT6A, UBE2T, ATP5MC1, MRPL18, MRPS18B, QRICH2, ATP5F1B, TBL2, FRAT2, IFNL3P1, ITGAE, ECSIT, MRPS18A,
RP11-402P6.12, RP11-673C5.1, ISCA1P1, GAL, TSR1, SAMM50, HSPD1, SHMT1, HAT1, OPA1, UAP1, PTPMT1, VBP1, DCTPP1, ATP5PO, ARPC1A, CENPU, PDCD5, LYPLA1, FAM86JP, PRDX3, CCDC167, ACTL6A, CCDC117, MAGEA3,
MRPS23, NOP16, DEPDC1B, PIERCE2, NUSAP1, FARSA, GSC, SUPV3L1, ALOX15, GABRA5, TCP1, KRT10-AS1, MRPL16, RDM1, YIF1B, HDHD5, MRPL12, IMP3, UBL4A, YDJC, NUDT16L2P, TBCCD1, GTF2E1, NUDT8, ECHS1
